Organism: Homo sapiens
Source: Harmonizome dataset COMPARTMENTS Text-mining Protein Localization Evidence Scores
Set type: cellular component
Association: protein-cellular component associations from automated text-mining of biomedical literature
Measurement: association by text-mining

Genes (154):
GPHN, NLGN2, ARHGEF9, NLGN1, SLC32A1, BDNF, CARF, NPAS4, GABBR1, SLITRK3, PVALB, NRXN1, CNR1, NXPH1, NLGN3, GABARAP, GAD2, LRRTM2, MARCHF7, MDGA2, SYT15, SLC17A7, IGSF9B, IQSEC3, TMEM144,
CLSTN3, MDGA1, DAGLA, SLC6A1, DAGLB, FCN3, DSE, GRIA1, GRIA3, MAGI2, SLC17A6, IQSEC2, GRM1, CALB1, SLC6A5, SLC17A8, CBLN1, MRO, SYN1, LRFN4, GRIA2, KIRREL2, UPB1, LRFN5, SST,
NRXN2, NRG1, GLRA3, ABAT, COL19A1, PTPRT, DAG1, DLG4, CCK, GAD1, ZDHHC3, GABRE, ALG10, NTF4, NRXN3, CLCN2, IQSEC1, MEGF10, BSN, IGSF9, SYP, APBA2, KLHL1, ZDHHC17, TAP1,
CPLX2, GRIP2, CBLN2, CPLX1, CAPS2, LRRTM1, ATP1A3, CADPS2, MSTO1, LYNX1, MIR203A, SLC18A3, NPY, GABRA1, SLC12A1, RIMS1, CLSTN1, GDF5, SYNJ1, NTF3, SYT11, ACAP3, GRIA4, NBEA, GRM8,
HLA-E, THBS3, RBFOX3, CADM1, ARNT2, DACT1, OPRM1, KLRC1, TNFRSF4, SYN3, CDH2, SRGAP3, CALB2, CHRNA4, UCN2, KIDINS220, ADCY2, DMD, KLRD1, CADM3, CNTNAP2, TRPA1, VPS35, NFASC, GRIP1,
GRM5, SLC12A6, LEP, NXN, SLC12A7, ROBO3, NUTM1, IGLL5, MAF1, GRIN2B, GLUD2, PRDM2, SGCE, MGLL, CACNA1H, EPHA3, IL17C, KLRK1, NSF, CRH, NFKBIZ, SLC30A3, DLC1, SEMA4D, ERBB4,
MCF2, MCM8, WNT7A, HAP1

Set: inhibitory synapse
A synapse in which an action potential in the presynaptic cell reduces the probability of an action potential occurring in the postsynaptic cell. (Gene Ontology, GO_0060077)
